# RAB1A

Organism: Homo sapiens
Source: miEAA, miRTarBase mature

microRNAs (46):
hsa-miR-3065-5p hsa-miR-8485 hsa-miR-7156-3p hsa-miR-3941 hsa-miR-17-3p hsa-miR-3185 hsa-miR-1184 hsa-miR-15b-5p hsa-miR-449b-3p hsa-miR-873-5p hsa-miR-648 hsa-miR-7-2-3p hsa-miR-215-5p hsa-miR-195-3p hsa-miR-3678-3p hsa-miR-376c-3p hsa-miR-544a hsa-miR-4539 hsa-miR-34a-3p hsa-miR-603 hsa-miR-101-5p hsa-miR-130b-5p hsa-miR-541-5p hsa-miR-3159 hsa-miR-19a-3p
hsa-miR-4680-5p hsa-miR-2467-3p hsa-miR-7-1-3p hsa-miR-221-3p hsa-miR-1205 hsa-miR-3158-5p hsa-miR-19b-3p hsa-miR-4762-3p hsa-miR-3679-3p hsa-miR-16-2-3p hsa-miR-4672 hsa-miR-466 hsa-miR-4719 hsa-miR-329-3p hsa-miR-3124-3p hsa-miR-338-5p hsa-miR-4691-3p hsa-miR-4778-5p hsa-miR-362-3p hsa-miR-16-5p hsa-miR-192-5p
